Organism: Bos taurus
Source: Gene Ontology annotations
Aspect: biological process
Evidence codes: IBA biological aspect of ancestor; IEA electronic annotation

Genes annotated directly (1):
- BPIFA1 (BPI fold containing family A member 1): involved in, IBA; IEA

GO term: immune response in nasopharyngeal-associated lymphoid tissue
An immune response taking place in the nasopharyngeal-associated lymphoid tissue (NALT). NALT includes the tonsils and adenoids.
Identifier: GO:0002395
Synonyms: immune response in NALT
Parent terms: is a immune response in gut-associated lymphoid tissue
